Organism: Homo sapiens
Source: miEAA, miRWalk GO mature

microRNAs (16):
hsa-miR-124-3p, hsa-miR-130b-3p, hsa-miR-148b-3p, hsa-miR-192-5p, hsa-miR-196a-5p, hsa-miR-19b-3p, hsa-miR-20a-5p, hsa-miR-215-5p, hsa-miR-221-3p, hsa-miR-26b-5p, hsa-miR-29b-2-5p, hsa-miR-335-5p, hsa-miR-615-3p, hsa-miR-7-5p, hsa-miR-877-3p, hsa-miR-92a-3p

microRNA set: GO0015279 store operated calcium channel activity
